Organism: Homo sapiens
Source: Enrichr library PFOCR Pathways 2023
Set type: genes read from a pathway figure of a published paper
Resource: https://pfocr.wikipathways.org/

Genes (9):
- MMP9 (matrix metallopeptidase 9)
- TLR4 (toll like receptor 4)
- HMGB1 (high mobility group box 1)
- TLR9 (toll like receptor 9)
- TLR2 (toll like receptor 2)
- CXCL8 (C-X-C motif chemokine ligand 8)
- SIRT1 (sirtuin 1)
- JUN (Jun proto-oncogene, AP-1 transcription factor subunit)
- IL6 (interleukin 6)

Gene set: PMC6765066 F13
Study: PMC6765066
